# PKNOX2 (PBX/knotted 1 homeobox 2)

Organism: Homo sapiens
Source: ChEA3 tissue library, endocrine glands
Content: genes co-expressed with the factor in samples of this tissue

Co-expressed genes (300):
CWH43, PRDM11, ID4, CEP95, PRDM16, SEMA4A, BCL2, SCUBE3, OCLN, LRRC2, TSHR, BOC, BMP7, GOLGA8J, COL23A1, PAX8, SLC20A2, KATNIP, KMT5A, NTRK2, DNAJC22, CRY2, FCGBP, FBXO34, HIPK1,
CTBP2, PLEKHH1, IRS4, GTF3C1, GNA14, PRTG, AHCYL2, IYD, ESYT3, MTARC1, GOLGA8N, USP54, ZNF560, CDON, MATN2, CAPSL, LRIG3, CCDC13, DIO2, SLC25A42, TSPEAR, PER2, WDR72, HECTD4, TRMT9B,
SMAD9, CD24, LGI3, CDH16, KIT, NEBL, C16orf89, KDM4B, KMT2E, ANO1, AFF1, BMP8B, RCOR3, FBXO25, PLEKHO2, KRIT1, ZNF571, EFCAB6, TULP4, WWOX, ITSN2, TMT1A, PRKCQ, ENTREP1, MTCH1,
CCDC187, OCA2, RP11-529A4.4, RPRD2, CSGALNACT1, FOXE1, HIVEP3, NYNRIN, TNFRSF11B, LCLAT1, ESR1, TRIB1, KDM3A, STXBP5L, RYR2, GLIS3, LRIG1, SPTLC3, AR, SDC2, NFIX, SELENBP1, MOB3B, GCC2, ELOA2,
ST6GALNAC2, TG, PFKFB2, CTAGE4, ELMO1, TRIM2, DNAH6, IFT140, ATG2B, CFAP43, KANSL1, AC009237.17, AC009238.7, ARHGEF4, RALGPS1, SEMA3D, HIRA, GID8, TCTN1, KLHL8, TPST2, SMIM5, CNMD, SP4, PRKX,
OLFML2A, ZMAT4, CGNL1, IPCEF1, MMP15, SLC1A1, GALNT17, SLC4A4, SH3RF1, PGM5P2, BMPR1A, EPB41L4B, PEBP4, CAMK1D, TFF3, WSCD2, SLC26A4, TPPP, EGR2, TRIM66, RHOT1P1, GLDC, CDR2, FOXO3, KSR2,
PRAG1, RAPH1, TPO, BCAM, TMEM50B, CTD-2182N23.1, QRICH2, CREB3L2, SLC26A7, ST6GALNAC3, ADCY10P1, ZNF148, FZD5, LRRC75B, VEGFC, SNED1, DEPTOR, FSIP2, MTCL2, APMAP, FAAH, DIO1, RORC, GRHL2, CIMAP3,
ZBTB2, IQCN, CYTH3, EP300, IP6K3, FZD1, FMOD, PRR15L, MAGI1, LUC7L2, NT5C2, MPPED2, ZSCAN18, RILP, TPMT, HSD17B3, PBX4, SMOC2, ZNF594, CFAP44, AIF1L, ZNF438, MAOA, CRABP1, LPCAT2,
IL22RA1, CERS4, DYRK1A, ASAH1, ABI3BP, NR3C2, FNDC1, GOLGA4, GPRASP1, DNAI4, MED23, PGF, RP11-571F15.2, SOX6, MAN1C1, HYDIN, RP11-530N7.2, PDE8B, SNTA1, GALNT18, FAM107A, NR4A1, CLIC3, SMAD6, ZNF487,
ARHGAP6, IER2, SOX9, SYTL3, EPM2AIP1, SBF1, PWWP3B, CPXM1, TOB2, ATOSA, FAM182B, SPRING1, ZNF91, SULT1C2, ATP4B, GPRC5A, RP11-73M18.11, PPP1R10, ZNF782, DNAH7, IGSF9B, RBM22, ARSD, UBN2, ST6GAL2,
EDN3, PTPN21, CREBBP, PRDM2, CYB5D1, SASH1, CYBRD1, SACK1F, NAV2, RAPGEF2, ARID1B, CCT4P2, RPAP2, CDC14B, CCDC85A, FAM174B, MROH1, FHDC1, OR6R1P, NOL4, CLK3, ZNF680, CHMP4BP1, PARD6G, FBXL3,
AC026348.1, KCNIP4, CLN5, ZNF486, NLRP7, ARHGAP31, AP000769.1, GLUL, MACROD1, MROH7, ADGRA3, LIPG, RP11-308D16.2, FOXO1, TMEM80, JADE1, FMR1, SOD3, CHD2, TXNL1, MIPOL1, HLF, KDM4C, ENDOU, EPHA3
